Organism: Homo sapiens
Source: ChEA3 tissue library, endocrine glands
Content: genes co-expressed with the factor in samples of this tissue

Co-expressed genes (300):
AC008694.3, RP11-211G3.2, ASB15, STAC3, COX6A2, ACSM5P1, CACNG1, SMTNL2, ASB2, INHCAP, MGAM, MATN1, SMPX, ENPP7P2, TPTE2P5, RP11-195F19.5, MRGPRF, ACTC1, APOBEC2, MIPEPP3, SLCO5A1, RP11-504P24.3, TIMM23B, LMOD2, ZCCHC18,
ABRA, MRLN, ARHGAP11B, MYPN, TNNC2, MYOZ2, ANKRD2, KRT5, ZBTB32, ASB5, EGFLAM, ANKRD36BP1, ADIPOQ, RP11-903H12.5, MYADML2, SMYD1, RP11-301M17.1, FAM74A3, POLR1HASP, PITX2, FBXL22, MLIP, PPP1R2, AC092835.2, ANG,
C20orf204, MUC5B, MYOT, RP11-113C12.4, THSD1, SYNM, GRIP2, CD99P1, RP11-84A14.6, CTD-2313N18.7, RP11-451G4.2, BMS1P21, RP11-343C2.7, PPP1R2P2, RP11-249L12.1, OR10R2, CCDC179, OFD1P6Y, CTD-2285G11.1, RP11-96L14.8, NBPF5P, UGT2B17, RP11-794P6.2, HAPSTR1, RP11-402G3.5,
SAA2-SAA4, CALML3, PPP1R2B, RP11-368M16.7, DDN, CXorf51B, TEX21P, TRBV27, MBLAC1, MYBPC1, H3-4, LY6L, ANKRD62P1, ENPP7P4, HSFY2, ADAM5, CTD-2547E10.6, PARGP1, RNY4P13, OR6E1P, CH17-472G23.1, RP3-465N24.5, CATSPERZ, RP11-322E11.6, C16orf82,
SPEM1, ADAM7, BP-2171C21.2, ZNF22, CAPN3, AGAP5, AL450992.6, BMS1P3, DEFB109A, RP11-574E24.3, TUBA3C, SPINK7, RP11-402G3.3, RP5-937E21.8, RP11-382B18.5, ZNF705EP, XXBAC-BPG32J3.20, RPSAP41, ENPP7P1, ST7, RP11-23J9.6, PRB3, PARP4P3, MCHR2, CLEC12B,
RP11-262H14.11, RP11-104H15.12, RP11-403I13.4, MRPL35P3, RP11-506K19.1, LILRA3, AC098826.5, MMP12, RP11-303G3.6, AC096579.13, GS1-600G8.4, RP1-172N19.1, ACOT6, SLC25A24P1, RP11-73B2.6, AP005242.1, RP11-322N21.2, TRGV2, CDR1, SEC22B, RP11-746M1.2, RPS21P4, RP11-495P10.10, DEFB109D, RNASE11,
OR2C3, RPSAP65, RP5-905H7.10, MT1X, TP53TG3, RP11-645C24.4, IFNG, RP11-369J21.13, SUGT1, RP4-777O23.3, AC010547.9, FAM236A, HCG27, DEFB109B, PRM2, ZNF705A, ENPP7P3, TSSK1B, TDH, RP11-206L10.8, XX-FW81066F1.2, ATXN3L, GUCY2C, RP11-508N22.9, GREP1,
RP11-551L14.8, SVIL2P, AC090958.5, CYP4F25P, KIZ, CDIPTOSP, CXorf49, CXorf49B, AC005779.2, ADPRHL1, PPP1R2P1, IFITM4P, RP11-236F9.2, RP11-204M4.2, GLUD1P3, RP11-407P15.1, PGBD4P3, RP11-55J15.2, LDC1P, PFN1P6, HSD3BP5, H3-7, REP15, XXBAC-BPG181B23.6, FXYD1,
DCAF8L2, RP11-1223D19.2, RP11-266K4.1, CTD-2134P3.2, LINC00680, AC007875.2, RP11-403P17.5, CLDN34, GS1-259H13.13, BMS1P7, RP11-23J9.7, RP11-123K3.4, ATP8A2P1, TRPC5OS, BMS1P4, SRP54-AS1, PRSS51, PRM1, TUBA3D, BOD1L2, RP11-611O2.3, RP11-100G15.10, RPL23AP1, DES, RNF2P1,
AC009120.3, AC213203.1, RP11-141C7.2, PFN1P10, ULK4P1, ANTXRLP1, PFN1P3, PDZK1P1, RP11-213G2.1, OR10R3P, STRIP1, CFAP99, RP11-119D9.4, MAFA, SCAMP1, SUGT1P3, PPDPFL, RP11-295P9.13, KIAA0040, RP11-141C7.5, NKAPP1, TEX12, IL21, PFN1P4, ALX3,
CST13P, AC131097.4, OR7E101P, MICE, ALG1L2, MYOM3, TRGV3, SMURF2P1, RP11-15B24.3, RP11-392E22.5, RP11-672F9.1, OR14A2, RP11-403F21.4, PDPR, ACTN3, MGAM2, KLRA1P, ATE1OSP, LA16C-306E5.2, AC018755.18, PGAM2, RP11-146B14.1, LMAN1L, RP11-111F5.5, RBMY1A1,
IDI2, RP11-131M6.1, RP11-885B4.2, ZNF512, MYLK4, OR7E12P, RP11-553K23.2, RP11-77K12.5, MT1DP, AKAP4, SSPN, RP11-50E11.2, FGF7, COCH, RP11-27I1.4, MBL1P, AC007228.8, ANTXRL, RPL23AP51, TTC36, IGHE, ULK4P2, AC027682.1, DEFB131A, CREB1

Transcription factor: ZIC4 (Zic family zinc finger 4)
